Gene list: Thecoma
Species: Homo sapiens
Database: Harmonizome dataset DisGeNET Gene-Disease Associations
Link: https://www.disgenet.org/browser/0/1/0/C0039747
Set type: disease
Association: gene-disease associations curated from genetic association studies
Measurement: genetic association by data aggregation from genome-wide association and other genetic association studies

Genes (8):
- CALB2 (calbindin 2)
- FOXL1 (forkhead box L1)
- FOXL2 (forkhead box L2)
- INHA (inhibin subunit alpha)
- LHCGR (luteinizing hormone/choriogonadotropin receptor)
- PTCH1 (patched 1)
- STAR (steroidogenic acute regulatory protein)
- STK11 (serine/threonine kinase 11)
